AP-2 adaptor complex
Homo sapiens, miEAA, miRPathDB GO Cellular component mature

microRNAs (1):
- hsa-miR-34a-5p
